COG7
Homo sapiens, miEAA, miRTarBase mature

microRNAs (4):
- hsa-miR-6504-3p
- hsa-miR-4438
- hsa-miR-6807-5p
- hsa-miR-7151-3p
